Tongue
Rattus norvegicus, miEAA, Published expressed tissue mature

microRNAs (273):
rno-let-7a-1-3p, rno-let-7a-5p, rno-let-7b, rno-let-7b-3p, rno-let-7c-1-3p, rno-let-7c-5p, rno-let-7d, rno-let-7d-3p, rno-let-7e, rno-let-7f-5p, rno-let-7i, rno-miR-1-3p, rno-miR-1-5p, rno-miR-100-5p, rno-miR-101a-3p, rno-miR-101b-3p, rno-miR-103-3p, rno-miR-106b-5p, rno-miR-107-3p, rno-miR-10a-5p, rno-miR-10b-5p, rno-miR-1188-3p, rno-miR-1224, rno-miR-1249, rno-miR-125a-3p,
rno-miR-125a-5p, rno-miR-125b-5p, rno-miR-126a-3p, rno-miR-126a-5p, rno-miR-127-3p, rno-miR-127-5p, rno-miR-128-3p, rno-miR-129-1-3p, rno-miR-129-2-3p, rno-miR-130a-3p, rno-miR-132-3p, rno-miR-133a-3p, rno-miR-133a-5p, rno-miR-133b-3p, rno-miR-134-5p, rno-miR-135a-5p, rno-miR-135b-5p, rno-miR-136-3p, rno-miR-136-5p, rno-miR-138-5p, rno-miR-139-3p, rno-miR-139-5p, rno-miR-140-3p, rno-miR-140-5p, rno-miR-141-3p,
rno-miR-142-3p, rno-miR-142-5p, rno-miR-143-3p, rno-miR-145-5p, rno-miR-146a-5p, rno-miR-146b-5p, rno-miR-148b-3p, rno-miR-150-3p, rno-miR-150-5p, rno-miR-151-5p, rno-miR-152-3p, rno-miR-154-3p, rno-miR-154-5p, rno-miR-15b-3p, rno-miR-15b-5p, rno-miR-16-5p, rno-miR-17-5p, rno-miR-181a-1-3p, rno-miR-181a-5p, rno-miR-181b-5p, rno-miR-181c-5p, rno-miR-181d-5p, rno-miR-182, rno-miR-183-5p, rno-miR-185-5p,
rno-miR-186-5p, rno-miR-188-5p, rno-miR-18a-5p, rno-miR-190a-5p, rno-miR-191a-3p, rno-miR-192-5p, rno-miR-193a-3p, rno-miR-194-5p, rno-miR-1949, rno-miR-195-5p, rno-miR-196c-5p, rno-miR-199a-3p, rno-miR-199a-5p, rno-miR-19a-3p, rno-miR-19b-3p, rno-miR-200a-3p, rno-miR-200b-3p, rno-miR-200c-3p, rno-miR-202-3p, rno-miR-203a-3p, rno-miR-204-5p, rno-miR-205, rno-miR-206-3p, rno-miR-20a-5p, rno-miR-20b-5p,
rno-miR-21-5p, rno-miR-210-3p, rno-miR-211-3p, rno-miR-211-5p, rno-miR-212-3p, rno-miR-214-3p, rno-miR-218a-5p, rno-miR-219a-5p, rno-miR-22-3p, rno-miR-22-5p, rno-miR-221-3p, rno-miR-222-3p, rno-miR-223-3p, rno-miR-224-5p, rno-miR-23a-3p, rno-miR-23b-3p, rno-miR-24-2-5p, rno-miR-24-3p, rno-miR-25-3p, rno-miR-26a-5p, rno-miR-26b-5p, rno-miR-27a-3p, rno-miR-27b-3p, rno-miR-28-5p, rno-miR-290,
rno-miR-296-5p, rno-miR-298-5p, rno-miR-2985, rno-miR-299a-5p, rno-miR-299b-3p, rno-miR-29a-3p, rno-miR-29a-5p, rno-miR-29b-3p, rno-miR-29c-3p, rno-miR-29c-5p, rno-miR-300-3p, rno-miR-301a-3p, rno-miR-3085, rno-miR-30a-3p, rno-miR-30a-5p, rno-miR-30b-3p, rno-miR-30b-5p, rno-miR-30c-1-3p, rno-miR-30c-2-3p, rno-miR-30c-5p, rno-miR-30d-3p, rno-miR-30d-5p, rno-miR-30e-3p, rno-miR-30e-5p, rno-miR-31a-3p,
rno-miR-31a-5p, rno-miR-320-3p, rno-miR-322-3p, rno-miR-322-5p, rno-miR-324-3p, rno-miR-324-5p, rno-miR-326-3p, rno-miR-327, rno-miR-328a-3p, rno-miR-328a-5p, rno-miR-329-3p, rno-miR-33-5p, rno-miR-331-3p, rno-miR-335, rno-miR-337-3p, rno-miR-337-5p, rno-miR-338-3p, rno-miR-340-3p, rno-miR-340-5p, rno-miR-341, rno-miR-342-3p, rno-miR-345-5p, rno-miR-347, rno-miR-34a-5p, rno-miR-34b-5p,
rno-miR-34c-5p, rno-miR-352, rno-miR-3544, rno-miR-3547, rno-miR-3549, rno-miR-3559-5p, rno-miR-3573-3p, rno-miR-3584-5p, rno-miR-3588, rno-miR-3593-3p, rno-miR-361-5p, rno-miR-362-3p, rno-miR-362-5p, rno-miR-363-3p, rno-miR-365-3p, rno-miR-369-5p, rno-miR-370-3p, rno-miR-374-5p, rno-miR-376a-3p, rno-miR-376b-3p, rno-miR-376b-5p, rno-miR-376c-3p, rno-miR-377-3p, rno-miR-378a-3p, rno-miR-378a-5p,
rno-miR-379-3p, rno-miR-379-5p, rno-miR-380-3p, rno-miR-381-3p, rno-miR-381-5p, rno-miR-382-5p, rno-miR-384-5p, rno-miR-409a-3p, rno-miR-409a-5p, rno-miR-410-3p, rno-miR-411-3p, rno-miR-411-5p, rno-miR-421-3p, rno-miR-423-5p, rno-miR-425-5p, rno-miR-429, rno-miR-431, rno-miR-433-3p, rno-miR-433-5p, rno-miR-434-3p, rno-miR-434-5p, rno-miR-449a-5p, rno-miR-450a-5p, rno-miR-451-5p, rno-miR-455-3p,
rno-miR-466b-2-3p, rno-miR-466b-3p, rno-miR-466b-5p, rno-miR-483-3p, rno-miR-483-5p, rno-miR-484, rno-miR-485-5p, rno-miR-487b-3p, rno-miR-494-3p, rno-miR-495, rno-miR-496-3p, rno-miR-497-5p, rno-miR-499-5p, rno-miR-500-3p, rno-miR-503-5p, rno-miR-505-3p, rno-miR-505-5p, rno-miR-511-3p, rno-miR-532-3p, rno-miR-532-5p, rno-miR-539-5p, rno-miR-541-5p, rno-miR-542-3p, rno-miR-542-5p, rno-miR-543-3p,
rno-miR-582-3p, rno-miR-582-5p, rno-miR-652-3p, rno-miR-652-5p, rno-miR-664-3p, rno-miR-667-3p, rno-miR-672-5p, rno-miR-674-3p, rno-miR-675-3p, rno-miR-702-3p, rno-miR-7a-1-3p, rno-miR-7a-5p, rno-miR-7b, rno-miR-872-5p, rno-miR-92a-3p, rno-miR-92b-3p, rno-miR-93-5p, rno-miR-96-5p, rno-miR-98-5p, rno-miR-99a-3p, rno-miR-99a-5p, rno-miR-99b-5p, rno-miR-9a-5p
